Organism: Homo sapiens
Source: miEAA, NPInter precursor

microRNAs (1):
- hsa-mir-320a

microRNA set: ANP32B
